respiratory chain complex IV
Macaca mulatta, Gene Ontology annotations

A part of the respiratory chain, containing the 13 polypeptide subunits of cytochrome c oxidase, including cytochrome a and cytochrome a3. Catalyzes the oxidation of reduced cytochrome c by dioxygen (O2).

Identifier: GO:0045277
Synonyms: cytochrome c oxidase complex
Parent terms: is a cytochrome complex; is a respiratory chain complex; is a transmembrane transporter complex; is a oxidoreductase complex
Aspect: cellular component
Evidence codes: IBA biological aspect of ancestor; IEA electronic annotation; ISS sequence or structural similarity

Genes annotated directly (4):
- COXFA4 (cytochrome c oxidase associated subunit FA4): part of, IEA; IBA; ISS
- A0A5F8AKN5: part of, IBA
- A0A5F7ZJ50: part of, IBA
- MT-CO2: part of, IBA; ISS

Genes annotated directly: part of, IBA; IEA (8):
- LOC707227
- LOC696956
- COX4I1 (cytochrome c oxidase subunit 4I1)
- COX6A2 (cytochrome c oxidase subunit 6A2)
- COX8C (cytochrome c oxidase subunit 8C)
- COX1 (cytochrome c oxidase subunit I)
- COX7C (cytochrome c oxidase subunit 7C)
- COX2 (cytochrome c oxidase subunit II)

Genes annotated directly: part of, IEA; IBA (5):
- COX6B1 (cytochrome c oxidase subunit 6B1)
- COX7B (cytochrome c oxidase subunit 7B)
- COX5A (cytochrome c oxidase subunit 5A)
- COX4I2 (cytochrome c oxidase subunit 4I2)
- COX8A (cytochrome c oxidase subunit 8A)

Genes annotated directly: part of, IEA (8):
COX3 COX5B COX6B2 COX6C COX7A1 COX7A2 COX7A2L COX7B2
